Organism: Pseudomonas aeruginosa PAO1
Source: Gene Ontology annotations
Aspect: cellular component
Evidence codes: IEA electronic annotation

Genes annotated directly (2):
- xseA: part of, IEA
- xseB: part of, IEA

GO term: exodeoxyribonuclease VII complex
An enzyme complex that catalyzes exonucleolytic cleavage in either 5' to 3' or 3' to 5' direction to yield nucleoside 5'-phosphates; it prefers single-stranded DNA.
Identifier: GO:0009318
Parent terms: is a intracellular protein-containing complex; is a catalytic complex
